UFM1-modified protein reader activity
Macaca mulatta, Gene Ontology annotations

A molecular adaptor recognizes and binds a target protein containing a UFM1 modification and brings the target protein into contact with another protein to allow those proteins to function in a coordinated way.

Identifier: GO:0141185
Synonyms: UFM1 modified protein reader activity; UFM1-dependent protein binding
Parent terms: is a ubiquitin-like protein reader activity
Aspect: molecular function
Evidence codes: IBA biological aspect of ancestor; IEA electronic annotation

Genes annotated directly (3):
- DDRGK1 (DDRGK domain containing 1): enables, IEA
- SAYSD1 (SAYSVFN motif domain containing 1): enables, IBA; IEA
- STK38 (serine/threonine kinase 38): enables, IEA
